protein modification process (GO:0036211)
Homo sapiens, miEAA, GO Annotations indirect mature

microRNAs (1046):
hsa-miR-4430, hsa-miR-4685-3p, hsa-miR-3184-5p, hsa-miR-7977, hsa-miR-512-3p, hsa-miR-30d-5p, hsa-miR-548ak, hsa-miR-4470, hsa-miR-411-5p, hsa-miR-2861, hsa-miR-1225-5p, hsa-miR-6514-3p, hsa-miR-4739, hsa-miR-3135b, hsa-miR-6843-3p, hsa-miR-3668, hsa-miR-3921, hsa-miR-6799-5p, hsa-miR-548aq-3p, hsa-miR-7110-3p, hsa-miR-1303, hsa-miR-6500-5p, hsa-miR-4659b-3p, hsa-miR-224-3p, hsa-miR-493-3p,
hsa-miR-4489, hsa-miR-6874-5p, hsa-miR-130b-3p, hsa-miR-181b-5p, hsa-miR-495-5p, hsa-miR-4699-5p, hsa-miR-2054, hsa-miR-6781-3p, hsa-miR-4425, hsa-miR-4780, hsa-miR-125b-2-3p, hsa-miR-4538, hsa-miR-7704, hsa-miR-4653-5p, hsa-miR-6873-5p, hsa-miR-302b-5p, hsa-miR-190a-3p, hsa-miR-25-5p, hsa-miR-4498, hsa-miR-7108-3p, hsa-miR-548ay-5p, hsa-miR-670-3p, hsa-miR-4454, hsa-miR-7515, hsa-miR-195-3p,
hsa-miR-5010-3p, hsa-miR-6821-3p, hsa-miR-3122, hsa-miR-125b-5p, hsa-miR-3658, hsa-miR-4282, hsa-miR-215-3p, hsa-miR-511-5p, hsa-miR-221-3p, hsa-miR-6778-5p, hsa-miR-4273, hsa-miR-27a-3p, hsa-miR-505-3p, hsa-miR-450a-1-3p, hsa-miR-6129, hsa-miR-3689d, hsa-miR-455-3p, hsa-miR-6841-3p, hsa-miR-6845-5p, hsa-miR-548x-5p, hsa-miR-4644, hsa-miR-375-3p, hsa-miR-6807-5p, hsa-miR-5693, hsa-miR-7703,
hsa-miR-593-3p, hsa-miR-4753-3p, hsa-miR-2682-3p, hsa-miR-4679, hsa-miR-4474-5p, hsa-miR-6840-3p, hsa-miR-222-3p, hsa-miR-3529-5p, hsa-miR-122b-5p, hsa-miR-302c-5p, hsa-miR-4742-5p, hsa-miR-873-3p, hsa-miR-660-3p, hsa-miR-4722-3p, hsa-miR-4756-3p, hsa-miR-3936, hsa-miR-6876-5p, hsa-miR-26b-5p, hsa-miR-6773-3p, hsa-miR-216b-5p, hsa-miR-301a-5p, hsa-miR-3125, hsa-miR-548w, hsa-miR-4298, hsa-miR-129-2-3p,
hsa-miR-380-3p, hsa-miR-2276-5p, hsa-miR-21-5p, hsa-miR-320a-3p, hsa-miR-6795-5p, hsa-miR-29a-3p, hsa-miR-6507-5p, hsa-miR-6726-5p, hsa-miR-449a, hsa-miR-6131, hsa-miR-548ab, hsa-miR-379-3p, hsa-miR-4666a-5p, hsa-miR-5697, hsa-miR-8075, hsa-miR-4508, hsa-miR-7852-3p, hsa-miR-8061, hsa-miR-5186, hsa-miR-4677-3p, hsa-miR-3128, hsa-miR-7162-3p, hsa-miR-1253, hsa-miR-3156-3p, hsa-miR-6845-3p,
hsa-miR-6867-5p, hsa-miR-520a-3p, hsa-miR-3194-3p, hsa-miR-6885-5p, hsa-miR-365a-3p, hsa-miR-8064, hsa-miR-564, hsa-miR-6817-3p, hsa-miR-302a-3p, hsa-miR-4306, hsa-miR-1271-5p, hsa-miR-4799-5p, hsa-miR-433-5p, hsa-miR-210-3p, hsa-miR-6089, hsa-miR-122-3p, hsa-miR-6832-5p, hsa-miR-7160-5p, hsa-miR-6893-5p, hsa-miR-4657, hsa-miR-605-5p, hsa-miR-5093, hsa-miR-7849-3p, hsa-miR-33a-5p, hsa-miR-3153,
hsa-miR-4762-3p, hsa-miR-4488, hsa-miR-3179, hsa-miR-5580-3p, hsa-miR-3160-3p, hsa-miR-4724-3p, hsa-miR-1323, hsa-miR-6733-5p, hsa-miR-1297, hsa-miR-6783-5p, hsa-miR-519c-3p, hsa-miR-376b-3p, hsa-miR-6855-5p, hsa-miR-193b-5p, hsa-miR-4671-3p, hsa-miR-544a, hsa-miR-1909-5p, hsa-miR-1976, hsa-miR-6864-5p, hsa-miR-3612, hsa-miR-6801-5p, hsa-miR-4684-3p, hsa-miR-6838-5p, hsa-miR-3978, hsa-miR-6875-5p,
hsa-miR-3620-5p, hsa-miR-29c-3p, hsa-miR-4635, hsa-miR-296-3p, hsa-miR-328-5p, hsa-miR-624-3p, hsa-miR-3190-5p, hsa-miR-3178, hsa-miR-6830-5p, hsa-miR-4436b-3p, hsa-miR-92b-5p, hsa-miR-6849-3p, hsa-miR-6780a-5p, hsa-miR-214-5p, hsa-miR-4719, hsa-miR-642a-5p, hsa-miR-760, hsa-miR-1277-5p, hsa-miR-874-3p, hsa-miR-320b, hsa-miR-3145-5p, hsa-miR-558, hsa-miR-1245b-3p, hsa-miR-4802-3p, hsa-miR-4697-5p,
hsa-miR-3665, hsa-miR-6878-3p, hsa-miR-3664-3p, hsa-miR-1285-5p, hsa-miR-6864-3p, hsa-miR-6810-3p, hsa-miR-5582-3p, hsa-miR-367-3p, hsa-miR-4790-3p, hsa-miR-4659a-3p, hsa-miR-6794-3p, hsa-miR-4779, hsa-miR-454-5p, hsa-miR-3934-3p, hsa-miR-6870-5p, hsa-miR-888-5p, hsa-miR-3121-5p, hsa-miR-6830-3p, hsa-miR-6861-3p, hsa-miR-6883-5p, hsa-miR-548au-3p, hsa-miR-6762-5p, hsa-miR-548d-5p, hsa-miR-518a-5p, hsa-miR-1268a,
hsa-miR-4433a-3p, hsa-miR-3976, hsa-miR-6809-3p, hsa-miR-421, hsa-miR-302a-5p, hsa-miR-6719-3p, hsa-miR-4674, hsa-miR-5087, hsa-miR-519d-3p, hsa-miR-5692a, hsa-miR-3913-5p, hsa-let-7b-5p, hsa-miR-3663-5p, hsa-miR-4696, hsa-miR-3123, hsa-miR-1304-5p, hsa-miR-3133, hsa-miR-6749-3p, hsa-miR-30c-1-3p, hsa-miR-34a-5p, hsa-miR-548at-5p, hsa-miR-433-3p, hsa-miR-3678-5p, hsa-miR-376a-3p, hsa-miR-19b-1-5p,
hsa-miR-4687-5p, hsa-miR-372-5p, hsa-miR-125a-3p, hsa-miR-3120-5p, hsa-miR-942-5p, hsa-miR-98-5p, hsa-miR-4505, hsa-miR-5197-5p, hsa-miR-6818-3p, hsa-miR-3147, hsa-miR-4283, hsa-miR-3189-3p, hsa-miR-615-3p, hsa-miR-944, hsa-miR-27b-3p, hsa-miR-1245a, hsa-miR-5699-3p, hsa-miR-1301-5p, hsa-miR-942-3p, hsa-miR-4428, hsa-miR-6770-5p, hsa-miR-3621, hsa-let-7d-5p, hsa-miR-3975, hsa-miR-190a-5p,
hsa-miR-526b-5p, hsa-miR-6856-5p, hsa-miR-7156-3p, hsa-miR-5586-3p, hsa-miR-6515-5p, hsa-miR-4797-3p, hsa-miR-4274, hsa-miR-302c-3p, hsa-miR-5006-3p, hsa-miR-4259, hsa-miR-365b-3p, hsa-miR-4423-5p, hsa-miR-6884-5p, hsa-miR-3158-3p, hsa-miR-6793-3p, hsa-miR-382-5p, hsa-miR-4465, hsa-miR-4728-5p, hsa-miR-548ah-5p, hsa-miR-466, hsa-miR-661, hsa-miR-6853-5p, hsa-miR-3675-5p, hsa-miR-365a-5p, hsa-miR-32-5p,
hsa-miR-4486, hsa-miR-451b, hsa-miR-548j-5p, hsa-miR-1470, hsa-miR-4687-3p, hsa-miR-6821-5p, hsa-miR-15b-5p, hsa-miR-6801-3p, hsa-miR-141-3p, hsa-miR-6834-5p, hsa-miR-6895-3p, hsa-miR-7845-5p, hsa-miR-106a-3p, hsa-miR-96-5p, hsa-miR-4768-3p, hsa-miR-623, hsa-miR-4528, hsa-miR-105-5p, hsa-miR-30e-5p, hsa-miR-6720-5p, hsa-miR-219b-3p, hsa-miR-7843-3p, hsa-miR-6127, hsa-miR-4760-5p, hsa-miR-676-5p,
hsa-miR-595, hsa-miR-650, hsa-miR-1301-3p, hsa-miR-555, hsa-miR-4476, hsa-miR-367-5p, hsa-miR-548ar-5p, hsa-miR-149-5p, hsa-miR-3173-3p, hsa-miR-6090, hsa-miR-4435, hsa-miR-6825-5p, hsa-miR-3914, hsa-miR-616-5p, hsa-miR-4433a-5p, hsa-miR-924, hsa-miR-1260b, hsa-miR-513b-5p, hsa-miR-663a, hsa-miR-6848-3p, hsa-miR-548ac, hsa-miR-363-5p, hsa-miR-4743-3p, hsa-miR-4445-5p, hsa-miR-571,
hsa-miR-3187-3p, hsa-miR-4662a-5p, hsa-miR-6134, hsa-miR-655-3p, hsa-miR-219a-2-3p, hsa-miR-371b-5p, hsa-miR-221-5p, hsa-miR-6854-5p, hsa-miR-615-5p, hsa-miR-527, hsa-miR-522-3p, hsa-miR-132-5p, hsa-miR-6779-3p, hsa-miR-3941, hsa-miR-29b-3p, hsa-miR-30c-5p, hsa-miR-298, hsa-miR-7-5p, hsa-miR-148a-3p, hsa-miR-3202, hsa-miR-6819-5p, hsa-miR-513a-5p, hsa-miR-6859-5p, hsa-miR-5196-3p, hsa-miR-5692b,
hsa-miR-128-2-5p, hsa-miR-487b-5p, hsa-miR-224-5p, hsa-miR-520c-3p, hsa-miR-548s, hsa-miR-133a-5p, hsa-miR-498-5p, hsa-miR-1238-3p, hsa-miR-6811-3p, hsa-miR-767-3p, hsa-miR-497-3p, hsa-miR-617, hsa-miR-4507, hsa-miR-302b-3p, hsa-miR-6731-5p, hsa-miR-149-3p, hsa-miR-6880-5p, hsa-miR-297, hsa-miR-4718, hsa-miR-181d-5p, hsa-miR-4522, hsa-miR-216a-3p, hsa-miR-3925-3p, hsa-miR-4802-5p, hsa-miR-501-5p,
hsa-miR-6829-3p, hsa-miR-4524a-3p, hsa-miR-4525, hsa-miR-4267, hsa-miR-1224-3p, hsa-miR-494-3p, hsa-miR-545-5p, hsa-miR-1268b, hsa-miR-4451, hsa-miR-548au-5p, hsa-miR-4662b, hsa-miR-4701-5p, hsa-miR-548o-5p, hsa-miR-589-3p, hsa-miR-4794, hsa-miR-106a-5p, hsa-miR-212-5p, hsa-miR-567, hsa-miR-6780b-3p, hsa-miR-6824-5p, hsa-miR-3926, hsa-miR-200b-3p, hsa-miR-1825, hsa-miR-148a-5p, hsa-miR-892a,
hsa-miR-627-5p, hsa-miR-142-3p, hsa-miR-4695-5p, hsa-miR-95-5p, hsa-miR-6788-5p, hsa-miR-127-5p, hsa-miR-3652, hsa-miR-631, hsa-miR-30a-5p, hsa-miR-1226-3p, hsa-miR-122b-3p, hsa-miR-410-3p, hsa-miR-373-5p, hsa-miR-143-5p, hsa-miR-4723-5p, hsa-miR-4294, hsa-miR-548a-5p, hsa-miR-4763-3p, hsa-miR-5691, hsa-miR-544b, hsa-miR-484, hsa-miR-612, hsa-miR-188-5p, hsa-miR-4633-3p, hsa-miR-6815-5p,
hsa-miR-4736, hsa-miR-4511, hsa-miR-766-5p, hsa-miR-653-5p, hsa-miR-128-3p, hsa-miR-4519, hsa-miR-5700, hsa-miR-136-5p, hsa-miR-6865-5p, hsa-miR-583, hsa-miR-5007-5p, hsa-let-7c-5p, hsa-miR-7848-3p, hsa-miR-640, hsa-miR-4287, hsa-miR-5189-3p, hsa-miR-190b-5p, hsa-miR-10b-5p, hsa-miR-3149, hsa-miR-16-2-3p, hsa-miR-4670-3p, hsa-miR-2116-5p, hsa-miR-4693-5p, hsa-miR-1908-5p, hsa-miR-4677-5p,
hsa-miR-548h-5p, hsa-miR-520g-3p, hsa-miR-939-5p, hsa-miR-4484, hsa-miR-3934-5p, hsa-miR-25-3p, hsa-miR-548j-3p, hsa-miR-103a-3p, hsa-miR-19a-3p, hsa-miR-302d-5p, hsa-miR-1-5p, hsa-miR-4667-3p, hsa-miR-339-5p, hsa-miR-613, hsa-miR-5591-5p, hsa-miR-3929, hsa-miR-20a-5p, hsa-miR-6833-3p, hsa-miR-520d-3p, hsa-miR-3661, hsa-miR-3973, hsa-miR-362-3p, hsa-miR-8079, hsa-miR-5588-5p, hsa-miR-4300,
hsa-miR-331-3p, hsa-miR-3924, hsa-miR-4795-3p, hsa-miR-6501-5p, hsa-miR-7112-5p, hsa-miR-3666, hsa-miR-185-5p, hsa-miR-20b-5p, hsa-miR-1292-3p, hsa-miR-6851-5p, hsa-miR-5590-5p, hsa-miR-1229-3p, hsa-miR-6791-3p, hsa-miR-619-3p, hsa-miR-4252, hsa-miR-3154, hsa-miR-454-3p, hsa-miR-486-5p, hsa-miR-744-5p, hsa-miR-4784, hsa-miR-525-5p, hsa-miR-4728-3p, hsa-miR-4284, hsa-miR-31-5p, hsa-miR-520b-3p,
hsa-miR-1910-3p, hsa-miR-369-3p, hsa-miR-7109-5p, hsa-miR-4443, hsa-miR-6798-5p, hsa-miR-6866-5p, hsa-miR-708-5p, hsa-miR-6512-3p, hsa-miR-548e-5p, hsa-miR-135a-5p, hsa-miR-6737-5p, hsa-miR-4517, hsa-miR-193b-3p, hsa-miR-4733-5p, hsa-miR-3065-5p, hsa-miR-1225-3p, hsa-miR-8057, hsa-miR-6130, hsa-miR-1237-5p, hsa-miR-3908, hsa-miR-4475, hsa-miR-4438, hsa-miR-767-5p, hsa-miR-6890-3p, hsa-miR-6760-3p,
hsa-miR-6760-5p, hsa-miR-4327, hsa-miR-4751, hsa-miR-3928-3p, hsa-miR-376b-5p, hsa-miR-4789-5p, hsa-miR-649, hsa-miR-3675-3p, hsa-miR-4755-3p, hsa-miR-4786-5p, hsa-miR-6797-5p, hsa-miR-766-3p, hsa-miR-5011-5p, hsa-miR-6746-5p, hsa-miR-4699-3p, hsa-miR-363-3p, hsa-miR-4999-5p, hsa-miR-17-3p, hsa-miR-8073, hsa-miR-520h, hsa-miR-889-3p, hsa-miR-378a-3p, hsa-miR-15a-5p, hsa-miR-3691-3p, hsa-miR-652-3p,
hsa-miR-1208, hsa-miR-548o-3p, hsa-miR-6833-5p, hsa-miR-3916, hsa-miR-22-5p, hsa-miR-588, hsa-miR-548as-5p, hsa-miR-6513-3p, hsa-miR-500b-3p, hsa-miR-7847-3p, hsa-miR-152-3p, hsa-let-7i-5p, hsa-miR-8052, hsa-miR-4799-3p, hsa-miR-6502-3p, hsa-miR-4518, hsa-miR-4263, hsa-miR-8085, hsa-miR-6891-3p, hsa-miR-551b-5p, hsa-miR-762, hsa-miR-520a-5p, hsa-miR-5001-5p, hsa-miR-512-5p, hsa-miR-526b-3p,
hsa-miR-5009-3p, hsa-miR-423-3p, hsa-miR-3672, hsa-miR-145-3p, hsa-miR-4755-5p, hsa-miR-6834-3p, hsa-miR-379-5p, hsa-miR-5197-3p, hsa-miR-1257, hsa-miR-7150, hsa-miR-4643, hsa-miR-1288-5p, hsa-miR-429, hsa-miR-4720-5p, hsa-miR-15a-3p, hsa-miR-6888-3p, hsa-miR-657, hsa-miR-205-5p, hsa-miR-130b-5p, hsa-miR-16-1-3p, hsa-miR-548aj-5p, hsa-miR-548d-3p, hsa-miR-125a-5p, hsa-miR-4418, hsa-miR-20a-3p,
hsa-miR-548ae-5p, hsa-miR-6808-5p, hsa-miR-3927-3p, hsa-miR-1343-5p, hsa-miR-3935, hsa-miR-4260, hsa-miR-5008-5p, hsa-miR-3660, hsa-miR-1227-5p, hsa-miR-7151-3p, hsa-miR-492, hsa-miR-4473, hsa-miR-378g, hsa-miR-6850-3p, hsa-miR-519a-3p, hsa-miR-5583-3p, hsa-miR-3681-3p, hsa-miR-4776-3p, hsa-miR-6809-5p, hsa-miR-7113-3p, hsa-miR-1266-5p, hsa-miR-6505-3p, hsa-miR-3925-5p, hsa-miR-548am-5p, hsa-miR-335-5p,
hsa-miR-6867-3p, hsa-miR-509-3-5p, hsa-miR-548aj-3p, hsa-miR-3192-3p, hsa-miR-6793-5p, hsa-miR-425-5p, hsa-miR-503-3p, hsa-miR-485-5p, hsa-miR-3126-5p, hsa-miR-200c-3p, hsa-miR-3688-3p, hsa-miR-490-3p, hsa-miR-6885-3p, hsa-miR-6868-3p, hsa-miR-6878-5p, hsa-miR-365b-5p, hsa-miR-188-3p, hsa-miR-6806-5p, hsa-miR-4485-5p, hsa-miR-6766-3p, hsa-miR-342-3p, hsa-miR-655-5p, hsa-miR-16-5p, hsa-miR-6873-3p, hsa-miR-449b-5p,
hsa-miR-6504-3p, hsa-miR-6771-5p, hsa-miR-4698, hsa-miR-6887-5p, hsa-miR-27b-5p, hsa-miR-6730-3p, hsa-miR-548ah-3p, hsa-miR-4709-3p, hsa-miR-3622b-5p, hsa-miR-6133, hsa-miR-6077, hsa-miR-203a-5p, hsa-miR-5572, hsa-miR-4781-5p, hsa-miR-769-5p, hsa-miR-508-5p, hsa-miR-6795-3p, hsa-miR-361-3p, hsa-miR-6789-3p, hsa-miR-1537-5p, hsa-miR-665, hsa-miR-143-3p, hsa-miR-4782-3p, hsa-miR-151b, hsa-miR-506-3p,
hsa-miR-6805-3p, hsa-miR-24-3p, hsa-miR-17-5p, hsa-miR-4462, hsa-miR-1321, hsa-miR-338-5p, hsa-miR-1267, hsa-miR-151a-5p, hsa-miR-1260a, hsa-miR-3124-3p, hsa-miR-4694-3p, hsa-miR-4421, hsa-miR-6831-3p, hsa-miR-373-3p, hsa-miR-4437, hsa-miR-4536-5p, hsa-miR-6868-5p, hsa-miR-378a-5p, hsa-miR-3197, hsa-miR-6827-5p, hsa-miR-124-3p, hsa-miR-3613-3p, hsa-miR-1277-3p, hsa-miR-4778-3p, hsa-miR-6875-3p,
hsa-miR-4293, hsa-miR-101-5p, hsa-miR-4707-3p, hsa-miR-6847-3p, hsa-miR-4722-5p, hsa-miR-1233-5p, hsa-miR-548p, hsa-miR-374c-5p, hsa-miR-1296-5p, hsa-miR-4753-5p, hsa-miR-1587, hsa-miR-873-5p, hsa-miR-3678-3p, hsa-miR-184, hsa-miR-4510, hsa-miR-4469, hsa-miR-548i, hsa-miR-3064-5p, hsa-miR-376c-5p, hsa-miR-181c-5p, hsa-miR-6888-5p, hsa-miR-7159-5p, hsa-miR-194-3p, hsa-miR-3199, hsa-miR-653-3p,
hsa-miR-8485, hsa-miR-206, hsa-miR-19b-2-5p, hsa-miR-4433b-5p, hsa-miR-4500, hsa-miR-324-3p, hsa-miR-3919, hsa-miR-34b-3p, hsa-miR-509-5p, hsa-miR-4725-5p, hsa-miR-6812-5p, hsa-miR-6727-3p, hsa-miR-6079, hsa-miR-570-3p, hsa-miR-3165, hsa-miR-3191-5p, hsa-miR-6778-3p, hsa-miR-10a-5p, hsa-miR-519b-3p, hsa-miR-4330, hsa-miR-658, hsa-let-7g-5p, hsa-miR-4795-5p, hsa-miR-765, hsa-miR-548ae-3p,
hsa-miR-759, hsa-miR-6072, hsa-miR-145-5p, hsa-miR-5698, hsa-miR-6800-3p, hsa-miR-6086, hsa-miR-940, hsa-miR-6790-3p, hsa-miR-6870-3p, hsa-miR-3689a-3p, hsa-miR-4478, hsa-miR-93-3p, hsa-miR-4797-5p, hsa-miR-3974, hsa-miR-744-3p, hsa-miR-4325, hsa-miR-377-5p, hsa-miR-29b-2-5p, hsa-miR-5088-3p, hsa-miR-26a-1-3p, hsa-miR-30b-3p, hsa-miR-1827, hsa-miR-8055, hsa-miR-219a-5p, hsa-miR-383-3p,
hsa-miR-301b-5p, hsa-miR-651-3p, hsa-let-7a-5p, hsa-miR-520e-3p, hsa-miR-574-3p, hsa-miR-6516-5p, hsa-miR-4280, hsa-miR-183-5p, hsa-miR-7106-5p, hsa-miR-6892-3p, hsa-miR-8076, hsa-miR-939-3p, hsa-miR-548ap-5p, hsa-miR-219b-5p, hsa-miR-107, hsa-miR-3609, hsa-miR-423-5p, hsa-miR-3664-5p, hsa-miR-1275, hsa-let-7e-5p, hsa-miR-4313, hsa-miR-3689c, hsa-miR-6823-5p, hsa-miR-4756-5p, hsa-miR-539-5p,
hsa-miR-5690, hsa-miR-329-3p, hsa-miR-1304-3p, hsa-miR-5010-5p, hsa-miR-5584-5p, hsa-miR-1247-3p, hsa-miR-4649-3p, hsa-miR-548h-3p, hsa-miR-126-5p, hsa-miR-1249-5p, hsa-miR-126-3p, hsa-miR-30b-5p, hsa-miR-93-5p, hsa-miR-548x-3p, hsa-miR-4650-3p, hsa-miR-508-3p, hsa-miR-4748, hsa-miR-548c-3p, hsa-miR-6747-3p, hsa-miR-548b-3p, hsa-miR-887-5p, hsa-miR-6831-5p, hsa-miR-6826-3p, hsa-miR-664a-3p, hsa-miR-1228-3p,
hsa-miR-23b-3p, hsa-miR-8081, hsa-miR-7156-5p, hsa-miR-637, hsa-miR-877-3p, hsa-miR-146a-3p, hsa-miR-376c-3p, hsa-miR-129-5p, hsa-miR-1468-3p, hsa-miR-92a-3p, hsa-miR-6879-3p, hsa-miR-1207-5p, hsa-miR-497-5p, hsa-miR-548aq-5p, hsa-miR-106b-5p, hsa-miR-6758-5p, hsa-miR-548z, hsa-miR-559, hsa-miR-580-3p, hsa-miR-920, hsa-miR-4647, hsa-miR-3185, hsa-miR-6822-3p, hsa-miR-4279, hsa-miR-6802-5p,
hsa-miR-543, hsa-miR-4768-5p, hsa-miR-7854-3p, hsa-miR-670-5p, hsa-miR-4738-3p, hsa-miR-4665-5p, hsa-miR-4433b-3p, hsa-miR-223-3p, hsa-miR-139-5p, hsa-miR-5003-3p, hsa-let-7f-5p, hsa-miR-371b-3p, hsa-miR-182-5p, hsa-miR-4295, hsa-miR-5692c, hsa-miR-6745, hsa-miR-128-1-5p, hsa-miR-6771-3p, hsa-miR-122-5p, hsa-miR-6502-5p, hsa-miR-19a-5p, hsa-miR-4491, hsa-miR-140-3p, hsa-miR-203a-3p, hsa-miR-6895-5p,
hsa-miR-8068, hsa-miR-6768-3p, hsa-miR-302e, hsa-miR-6126, hsa-miR-215-5p, hsa-miR-4464, hsa-miR-4446-5p, hsa-miR-548y, hsa-miR-4740-3p, hsa-miR-1972, hsa-miR-3150b-3p, hsa-miR-4761-5p, hsa-miR-4757-5p, hsa-miR-371a-5p, hsa-miR-155-5p, hsa-miR-603, hsa-miR-3670, hsa-miR-764, hsa-miR-1273h-5p, hsa-miR-6887-3p, hsa-miR-4426, hsa-miR-1276, hsa-miR-4789-3p, hsa-miR-582-5p, hsa-miR-6744-3p,
hsa-miR-30c-2-3p, hsa-miR-9-5p, hsa-miR-590-3p, hsa-miR-19b-3p, hsa-miR-7851-3p, hsa-miR-548bb-3p, hsa-miR-3689b-3p, hsa-miR-4793-3p, hsa-miR-34c-5p, hsa-miR-511-3p, hsa-miR-148b-3p, hsa-miR-192-3p, hsa-miR-3910, hsa-miR-6504-5p, hsa-miR-4318, hsa-miR-92b-3p, hsa-miR-410-5p, hsa-miR-548b-5p, hsa-miR-1322, hsa-miR-324-5p, hsa-miR-4683, hsa-miR-192-5p, hsa-miR-299-5p, hsa-miR-7154-3p, hsa-miR-510-5p,
hsa-miR-4458, hsa-miR-548aw, hsa-miR-1248, hsa-miR-504-3p, hsa-miR-214-3p, hsa-miR-6081, hsa-miR-144-3p, hsa-miR-3940-5p, hsa-miR-6499-3p, hsa-miR-6785-5p, hsa-miR-6513-5p, hsa-miR-3170, hsa-miR-92a-1-5p, hsa-miR-2355-5p, hsa-miR-4457, hsa-miR-130a-3p, hsa-miR-548f-5p, hsa-miR-4684-5p, hsa-miR-155-3p, hsa-miR-545-3p, hsa-miR-548ad-5p, hsa-miR-3714, hsa-miR-186-5p, hsa-miR-4254, hsa-miR-1229-5p,
hsa-miR-4537, hsa-miR-6739-5p, hsa-miR-372-3p, hsa-miR-4793-5p, hsa-miR-7853-5p, hsa-miR-26a-5p, hsa-miR-548c-5p, hsa-miR-129-1-3p, hsa-miR-548g-5p, hsa-miR-4257, hsa-miR-4659b-5p, hsa-miR-32-3p, hsa-miR-4639-3p, hsa-miR-301b-3p, hsa-miR-802, hsa-miR-424-5p, hsa-miR-5047, hsa-miR-137-3p, hsa-miR-548am-3p, hsa-miR-195-5p, hsa-miR-6894-5p, hsa-miR-3650, hsa-miR-4261, hsa-miR-5787, hsa-miR-4731-5p,
hsa-miR-4775, hsa-miR-2467-3p, hsa-miR-376a-5p, hsa-miR-6891-5p, hsa-miR-200a-3p, hsa-miR-1227-3p, hsa-miR-937-5p, hsa-miR-4311, hsa-miR-3140-3p, hsa-miR-625-5p, hsa-miR-6739-3p, hsa-miR-6511a-5p, hsa-miR-1-3p, hsa-miR-301a-3p, hsa-miR-7974, hsa-miR-664a-5p, hsa-miR-3190-3p, hsa-miR-4453, hsa-miR-3915, hsa-miR-500a-3p, hsa-miR-302d-3p, hsa-miR-218-5p, hsa-miR-204-5p, hsa-miR-21-3p, hsa-miR-6752-3p,
hsa-miR-101-3p, hsa-miR-577, hsa-miR-181a-5p, hsa-miR-6765-5p, hsa-miR-223-5p, hsa-miR-4659a-5p, hsa-miR-185-3p, hsa-miR-4533, hsa-miR-6779-5p, hsa-miR-1237-3p, hsa-miR-561-3p, hsa-miR-455-5p, hsa-miR-6787-5p, hsa-miR-4786-3p, hsa-miR-193a-3p, hsa-miR-4492, hsa-miR-7111-5p, hsa-miR-487a-5p, hsa-miR-4526, hsa-miR-548bb-5p, hsa-miR-3671
